Disease: lethal congenital contracture syndrome 3
Species: Caenorhabditis elegans
Database: Alliance of Genome Resources disease annotations
Description: A lethal congenital contracture syndrome that has material basis in homozygous mutation in the PIP5K1C gene on chromosome 19p13.
Identifier: DOID:0060653
Synonyms: LCCS3; multiple contractural syndrome, Israeli Bedouin type B; multiple contracture syndrome, Israeli Bedouin type B
Parent terms: is a lethal congenital contracture syndrome; is a muscular atrophy; is a Contracture
Evidence codes: IEA electronic annotation

Associated genes (1):
- ppk-1 (PIPK domain-containing protein): implicated via orthology, IEA based on PIP5K1C (Hsa)
